Organism: Homo sapiens
Source: miEAA, miRWalk GO mature

microRNAs (37):
hsa-miR-335-5p, hsa-miR-328-3p, hsa-miR-421, hsa-miR-196a-5p, hsa-miR-484, hsa-miR-423-3p, hsa-miR-101-3p, hsa-miR-197-3p, hsa-let-7b-5p, hsa-miR-192-5p, hsa-miR-106b-5p, hsa-miR-1260b, hsa-let-7d-5p, hsa-miR-215-5p, hsa-miR-132-3p, hsa-miR-1-3p, hsa-miR-15a-5p, hsa-miR-16-5p, hsa-miR-92a-3p, hsa-miR-20a-5p, hsa-miR-500a-5p, hsa-miR-532-3p, hsa-miR-17-5p, hsa-miR-130a-3p, hsa-miR-155-5p,
hsa-miR-34c-5p, hsa-miR-520c-3p, hsa-miR-324-5p, hsa-miR-222-3p, hsa-miR-106a-5p, hsa-miR-148b-3p, hsa-miR-331-3p, hsa-miR-3620-3p, hsa-let-7a-5p, hsa-miR-30c-5p, hsa-miR-34a-5p, hsa-miR-26b-5p

microRNA set: GO0008088 axon cargo transport
